# mmu-miR-7228-3p

Organism: Mus musculus
Source: DIANA-TarBase v9

Targets supported by HITS-CLIP (1):
Lonrf1
